D-myo-inositol (1,3,4)-trisphosphate biosynthesis
Mus musculus, MouseCyc, ConsensusPathDB

Genes (5):
- Inpp5j (inositol polyphosphate 5-phosphatase J)
- Itpka (inositol 1,4,5-trisphosphate 3-kinase A)
- Itpkb (inositol 1,4,5-trisphosphate 3-kinase B)
- Itpkc (inositol 1,4,5-trisphosphate 3-kinase C)
- Minpp1 (multiple inositol polyphosphate histidine phosphatase 1)
